PD137329
Homo sapiens, Probes & Drugs

Targets (4):
- FGFR1 (fibroblast growth factor receptor 1): covalent; biochemical pActivity 9.14
- FGFR2 (fibroblast growth factor receptor 2): covalent; biochemical pActivity 8.79
- FGFR3 (fibroblast growth factor receptor 3): covalent; biochemical pActivity 8.12
- FGFR4 (fibroblast growth factor receptor 4): covalent; biochemical pActivity 6.34
